GO term: maintenance of epithelial cell apical/basal polarity
Species: Homo sapiens
Database: Gene Ontology annotations
Description: The maintenance of the apicobasal polarity of an epithelial cell.
Identifier: GO:0045199
Parent terms: is a maintenance of apical/basal cell polarity; is a establishment or maintenance of epithelial cell apical/basal polarity
Aspect: biological process
Evidence codes: IDA direct assay; IEA electronic annotation; IMP mutant phenotype; ISS sequence or structural similarity; TAS traceable author statement

Genes annotated directly (5):
- WDR1 (WD repeat domain 1): involved in, IDA PMID:25792565
- CRB2 (crumbs cell polarity complex component 2): involved in, ISS (occurs in germinal neuroepithelium); IEA
- NHERF1 (NHERF family PDZ scaffold protein 1): involved in, IMP (occurs in ependyma; occurs in brain) PMID:25775275; IEA; ISS (occurs in ependyma; occurs in brain) PMID:25775275
- PDCD6IP (programmed cell death 6 interacting protein): involved in, ISS
- ANK1 (ankyrin 1): involved in, TAS PMID:11427698
